Gene list: MODAFINIL
Species: Homo sapiens
Database: Harmonizome dataset DGIdb Drug Targets 2026
Link: https://dgidb.org/results?searchType=drug&searchTerms=MODAFINIL
Set type: drug
Association: protein-drug associations by data aggregation and curation
Measurement: association by data aggregation

Genes (8):
SLC6A3, ADRA1D, ABCB1, CYP2D6, CYP2C9, CYP2C19, CYP1A2, CYP3A4
